cell-cell adhesion mediator activity (GO:0098632)
Rattus norvegicus, miEAA, GO Annotations indirect mature

microRNAs (4):
rno-miR-409a-3p, rno-miR-290, rno-miR-218a-5p, rno-miR-223-3p
